Organism: Mus musculus
Source: Enrichr library MGI Mammalian Phenotype 2017
Set type: genes associated with a phenotype

Genes (28):
- Amacr (alpha-methylacyl-CoA racemase)
- Angptl3 (angiopoietin-like 3)
- Angptl4 (angiopoietin-like 4)
- Cdkal1 (CDK5 regulatory subunit associated protein 1-like 1)
- Dgat2 (diacylglycerol O-acyltransferase 2)
- Entpd5 (ectonucleoside triphosphate diphosphohydrolase 5)
- Fabp3 (fatty acid binding protein 3, muscle and heart)
- Ffar3 (free fatty acid receptor 3)
- Fmo5 (flavin containing monooxygenase 5)
- Gcgr (glucagon receptor)
- INS
- Jak1 (Janus kinase 1)
- Lpin1 (lipin 1)
- Mfsd2a (MFSD2 lysolipid transporter A, lysophospholipid)
- Pik3r1 (phosphoinositide-3-kinase regulatory subunit 1)
- Pmch (pro-melanin-concentrating hormone)
- Ppargc1a (peroxisome proliferative activated receptor, gamma, coactivator 1 alpha)
- Ppargc1b (peroxisome proliferative activated receptor, gamma, coactivator 1 beta)
- Prkar2b (protein kinase, cAMP dependent regulatory, type II beta)
- Prkg1 (protein kinase, cGMP-dependent, type I)
- Ptpn1 (protein tyrosine phosphatase, non-receptor type 1)
- Ptpn11 (protein tyrosine phosphatase, non-receptor type 11)
- Cd36 (CD36 molecule)
- Serpine1 (serine (or cysteine) peptidase inhibitor, clade E, member 1)
- Sorbs1 (sorbin and SH3 domain containing 1)
- Thrsp (thyroid hormone responsive)
- THUMPD3-AS1
- Ucp3 (uncoupling protein 3 (mitochondrial, proton carrier))

Gene list: MP:0005318 decreased triglyceride level
